abnormal antigen presentation via mhc class i
Mus musculus (genes given as human orthologs), Harmonizome dataset MPO Gene-Phenotype Associations

anomaly in the process by which peptide, bound to major histocompatibility complex class I, is presented to lymphocytes at the surface of antigen presenting cells (Mammalian Phenotype Ontology, MP_0001836)

Link: http://www.informatics.jax.org/searches/Phat.cgi?id=MP:0001836
Set type: phenotype
Association: gene-phenotype associations from phenotyping studies of knockout mice
Measurement: association by various assays depending on phenotype

Genes (13):
- B2M (beta-2-microglobulin)
- ERAP1 (endoplasmic reticulum aminopeptidase 1)
- NUP98 (nucleoporin 98 and 96 precursor)
- PRKDC (protein kinase, DNA-activated, catalytic subunit)
- PSMB8 (proteasome 20S subunit beta 8)
- PSME2 (proteasome activator subunit 2)
- STAT1 (signal transducer and activator of transcription 1)
- STAT2 (signal transducer and activator of transcription 2)
- TAP1 (transporter 1, ATP binding cassette subfamily B member)
- TAP2 (transporter 2, ATP binding cassette subfamily B member)
- TAPBP (TAP binding protein)
- TPP2 (tripeptidyl peptidase 2)
- UNC93B1 (unc-93B1 regulator of TLR signaling)
